3-phosphoinositide-dependent protein kinase activity
Xenopus tropicalis, Gene Ontology annotations

Phosphatidylinositol-3-phosphate-dependent catalysis of the reaction: ATP + a protein = ADP + a phosphoprotein.

Identifier: GO:0004676
Synonyms: phosphatidylinositol-3-phosphate protein kinase activity
Parent terms: is a protein serine/threonine kinase activity
Aspect: molecular function
Evidence codes: IEA electronic annotation

Genes annotated directly (1):
- pdpk1 (3-phosphoinositide dependent protein kinase 1): enables, IEA
